Gene list: KEGG_MEDICUS_REFERENCE_SPLICEOSOME_CATALYSIS_EXON_LIGATION
Species: Homo sapiens
Database: MSigDB 2026.2.Hs, KEGG MEDICUS pathways
Description: Pathway Definition from KEGG: Ccomplex == DHX8+PRKRIP1+SLU7 -- DHX38+CDC40+PRPF18+SLU7 -> C*complex == CACTIN+FAM32A+SDE2+NKAP -> Pcomplex. Spliceosome catalysis (exon ligation). Pathway ID: N01993. Pathway type: Reference. Pathway class: nt06547 Spliceosome.
Exact source: N01993

Members (55):
- AQR (aquarius intron-binding spliceosomal factor)
- BCAS2 (BCAS2 pre-mRNA processing factor)
- BUD31 (BUD31 spliceosome associated protein)
- CACTIN (cactin, spliceosome C complex subunit)
- CASC3 (CASC3 exon junction complex subunit)
- CDC40 (cell division cycle 40)
- CDC5L (cell division cycle 5 like)
- CRNKL1 (crooked neck pre-mRNA splicing factor 1)
- CTNNBL1 (catenin beta like 1)
- CWC15 (CWC15 spliceosome associated protein)
- CWC22 (CWC22 spliceosome associated protein)
- CWC25 (CWC25 spliceosome associated protein)
- DHX38 (DEAH-box helicase 38)
- DHX8 (DEAH-box helicase 8)
- EFTUD2 (elongation factor Tu GTP binding domain containing 2)
- EIF4A3 (eukaryotic translation initiation factor 4A3)
- FAM32A (family with sequence similarity 32 member A)
- HSPA8 (heat shock protein family A (Hsp70) member 8)
- ISY1 (ISY1 spliceosome associated protein)
- MAGOH (mago homolog, exon junction complex subunit)
- MAGOHB (mago homolog B, exon junction complex subunit)
- NKAP (NFKB activating protein)
- PLRG1 (pleiotropic regulator 1)
- PPIE (peptidylprolyl isomerase E)
- PPIL1 (peptidylprolyl isomerase like 1)
- PRKRIP1 (PRKR interacting protein 1)
- PRPF18 (pre-mRNA processing factor 18)
- PRPF19 (pre-mRNA processing factor 19)
- PRPF6 (pre-mRNA processing factor 6)
- PRPF8 (pre-mRNA processing factor 8)
- RBM22 (RNA binding motif protein 22)
- RBM8A (RNA binding motif protein 8A)
- RNU2-1 (RNA, U2 small nuclear 1)
- RNU5A-1 (RNA, U5A small nuclear 1)
- RNU5B-1 (RNA, U5B small nuclear 1)
- RNU6-1 (RNA, U6 small nuclear 1)
- SDE2 (spliceosome associated SDE2)
- SLU7 (spliceosome associated SLU7)
- SNRNP200 (small nuclear ribonucleoprotein U5 subunit 200)
- SNRNP40 (small nuclear ribonucleoprotein U5 subunit 40)
- SNRPA1 (small nuclear ribonucleoprotein polypeptide A')
- SNRPB (small nuclear ribonucleoprotein polypeptides B and B1)
- SNRPB2 (small nuclear ribonucleoprotein polypeptide B2)
- SNRPD1 (small nuclear ribonucleoprotein D1 polypeptide)
- SNRPD2 (small nuclear ribonucleoprotein D2 polypeptide)
- SNRPD3 (small nuclear ribonucleoprotein D3 polypeptide)
- SNRPE (small nuclear ribonucleoprotein polypeptide E)
- SNRPF (small nuclear ribonucleoprotein polypeptide F)
- SNRPG (small nuclear ribonucleoprotein polypeptide G)
- SNW1 (SNW domain containing 1)
- TXNL4A (thioredoxin like 4A)
- U2AF1 (U2 small nuclear RNA auxiliary factor 1)
- U2AF2 (U2 small nuclear RNA auxiliary factor 2)
- XAB2 (XPA binding protein 2)
- YJU2 (YJU2 splicing factor homolog)
